teratocarcinoma
Homo sapiens, Rat Genome Database disease ontology annotations

A mixed germ cell tumor that is a mixture of teratoma with embryonal carcinoma, or with choriocarcinoma, or with both.

Identifier: DOID:3305
Synonyms: mixed embryonal carcinoma and teratoma; teratocarcinomas
Parent terms: is a mixed cell type cancer; is a germ cell and embryonal cancer; is a mixed germ cell cancer
Evidence codes: IAGP association of genotype and phenotype; IEP expression pattern; ISO sequence orthology

Genes annotated directly (4):
- AFP (alpha fetoprotein): IEP PMID:68943
- DAB2 (DAB adaptor protein 2): IAGP from ClinVar PMID:25741868
- DND1 (DND microRNA-mediated repression inhibitor 1): ISO PMID:22655094
- H19 (H19 imprinted maternally expressed transcript): ISO PMID:18719115
